# Fanconi anemia complementation group A

Organism: Danio rerio
Source: Alliance of Genome Resources disease annotations
Evidence codes: IEA electronic annotation

A Fanconi anemia that has material basis in homozygous or compound heterozygous mutation in the FANCA gene on chromosome 16q24.

Associated genes (1):
- fanca (FA complementation group A): implicated via orthology, IEA based on FANCA (Hsa), Fanca (Mmu)

Identifier: DOID:0111095
Synonyms: FANCA; FANCA-RELATED CONDITION; FANCONI ANEMIA, GROUP A
Parent terms: is a autosomal recessive disease; is a Fanconi anemia
